# NSD1

Organism: Homo sapiens
Source: Harmonizome dataset Pathway Commons Protein-Protein Interactions
Set type: interacting protein
Association: protein-protein associations from low-throughput or high-throughput protein-protein interaction data
Measurement: association by data aggregation

nuclear receptor binding SET domain protein 1. This gene encodes a protein containing a SET domain, 2 LXXLL motifs, 3 nuclear translocation signals (NLSs), 4 plant homeodomain (PHD) finger regions, and a proline-rich region. The encoded protein enhances androgen receptor (AR) transactivation, and this enhancement can be increased further in the presence of other androgen receptor associated coregulators. This protein may act as a nucleus-localized, basic transcriptional factor and also as a bifunctional transcriptional regulator. Mutations of this gene have been associated with Sotos syndrome and Weaver syndrome. One version of childhood acute myeloid leukemia is the result of a cryptic translocation with the breakpoints occurring within nuclear receptor-binding Su-var, enhancer of zeste, and trithorax domain protein 1 on chromosome 5 and nucleoporin, 98-kd on chromosome 11. Two transcript variants encoding distinct isoforms have been identified for this gene. [provided by RefSeq, Jul 2008] (NCBI Entrez Gene Database, 64324)

Genes (25):
AFF1, AR, ESR1, ESRRA, H4C6, HNF4G, NR2E1, NR2F1, NR2F2, NR2F6, NR5A2, NR6A1, PPARG, RARA, RELA, RORA, RORB, RXRA, SIRT7, THRA, THRB, TNFRSF21, UBC, VDR, ZNF496

Link: http://www.ncbi.nlm.nih.gov/gene/64324
